atrx
Homo sapiens, Harmonizome dataset GeneRIF Biological Term Annotations

alpha thalassemia/mental retardation syndrome X-linked. The protein encoded by this gene contains an ATPase/helicase domain, and thus it belongs to the SWI/SNF family of chromatin remodeling proteins. This protein is found to undergo cell cycle-dependent phosphorylation, which regulates its nuclear matrix and chromatin association, and suggests its involvement in the gene regulation at interphase and chromosomal segregation in mitosis. Mutations in this gene are associated with an X-linked mental retardation (XLMR) syndrome most often accompanied by alpha-thalassemia (ATRX) syndrome. These mutations have been shown to cause diverse changes in the pattern of DNA methylation, which may provide a link between chromatin remodeling, DNA methylation, and gene expression in developmental processes. Multiple alternatively spliced transcript variants encoding distinct isoforms have been reported. [provided by RefSeq, Aug 2013] (NCBI Entrez Gene Database, 546)

Set type: biological term
Association: gene-biological term associations from literature-supported statements describing functions of genes
Measurement: association by literature curation

Genes (15):
MIR200C DAXX SLC6A8 HBA2 PTEN MEN1 CHGA CHGB TP53 PQBP1 MIR200A ATRX MECP2 MAGT1 MACROH2A1
